Set: KNS-42
Species: Homo sapiens
Database: Enrichr library DepMap CRISPR GeneDependency CellLines 2023
Set type: genes whose CRISPR knockout reduces the fitness of a cancer cell line
Resource: https://depmap.org/

Genes (388):
ABHD11, ACSL3, ADPRS, AKIRIN1, AKR7A3, AMY2A, ANGPTL6, AP3S1, APC, APH1A, AQP7, ARHGAP9, ARHGEF5, ARID2, ARMC10, ARPC5, ARTN, ASH1L, ASL, ASPM, ATF7, ATP23, ATP5MC1, ATP5MK, ATXN7L3,
BAP1, BCDIN3D, BLTP2, BMF, BMPR1A, BNIP2, BRAT1, BRCA1, BRD2, BRI3, BTAF1, C10orf95, C17orf58, C1orf122, C1QBP, C1QTNF5, C22orf39, C2orf68, C9orf57, CACNB3, CAMLG, CASC3, CCDC137, CCND2, CCND3,
CD276, CDC25B, CDH2, CDH24, CDK6, CEP131, CEPT1, CHRND, CHTF18, CHTF8, CHTOP, CIAO2A, CIMIP2A, CIT, CITED4, CKS2, CLDN19, CLK2, CLTCL1, CNTNAP3, COG4, COG6, COIL, CPAMD8, CSH2,
CYP27B1, DACH1, DAZAP2, DDN, DERL2, DIDO1, DLX5, DNAJA1, DPPA5, DPY30, DRG1, DUXA, EEF1A1, EFNA3, EHMT2, EIF1AY, EIF3K, EIF3L, EIF4H, ELOA, ELOF1, EP300, EPHA10, EPOP, ERBB4,
EVPL, EXOC2, EXOC8, EXTL3, FAF2, FAM185A, FAM229A, FAM50A, FBLIM1, FCGR1A, FERMT2, FGFBP3, FKBP1A, FOXO3, FOXO3B, GAB4, GJA1, GLIPR1L1, GOLGA6B, GOT2, GPBP1, GPX8, GRAP, GSDMD, GZMA,
H1-2, H2AC25, H2AC7, H2AC8, H3-3B, H3C4, H4C7, HAP1, HAPLN2, HCFC1R1, HES7, HEXIM1, HMGN1, HNRNPA1, HNRNPR, HOXA9, HOXC10, HOXD13, HYI, IGF1R, IGF2BP2, IGLL1, INHBE, INTS4, IPPK,
IRS2, ISYNA1, ITGAV, ITGB5, JAZF1, KAT7, KCNJ9, KCTD10, KDM5C, KEAP1, KIAA1143, KIF14, KIF18B, KLF16, KLF5, KMT2A, KRT33A, KRT8, KRTAP21-1, KRTAP4-3, LAMTOR4, LARP6, LCE1F, LCE2C, LCN10,
LDLR, LIMD2, LMNA, LST1, LTB4R, LTBP3, MARCHF9, MARCKS, MBLAC1, MCIDAS, MCMBP, MEAF6, MED10, MED15, MED19, MED24, MEN1, METTL15, METTL17, MIER3, MPPE1, MRPL50, MT2A, MTFP1, MYCN,
MZT2A, NAA30, NAGLU, NDE1, NDUFA2, NDUFAF3, NDUFB1, NDUFB8, NFE2L3, NIPBL, NISCH, NME2, NPB, NPM1, NPM3, NUDT16L1, NUTM2A, OLFML3, OR10C1, OR2T2, OR4K1, OR4N2, OR6C6, OVGP1, P4HTM,
PACSIN3, PARL, PC, PCNX3, PDCD6IP, PDCL, PDCL3, PDGFRA, PDPR, PDZD4, PHF12, PIGS, PIGY, PLEKHM1, POFUT4, POLR1G, POLR3D, PPM1J, PRDM10, PRRC2A, PRRC2C, PSTK, PTBP1, PTCH2, PTK2,
PTMS, PTP4A2, PTTG1, PUM2, PXN, RAB1A, RAB6A, RABGEF1, RABL2A, RALGAPA1, RANBP1, RASA4, RCC1L, RELA, REPS1, RGP1, RHBDF1, RHOA, RHOC, RHOF, RILPL1, RIT1, RMI2, RNF123, RPE65,
RPL13A, RPL15, RPL21, RPL23A, RPL35A, RPL36A, RPL6, RPL7L1, RPP25L, RPS10, RPS2, RPSA, RRAGA, RRN3, RSAD1, RSRC2, SALL1, SAP130, SCG5, SCNM1, SCYL1, SEC62, SGCE, SHE, SIGLEC11,
SLC25A18, SLC25A38, SLC25A41, SLC25A5, SLC4A7, SLF2, SLFNL1, SMG1, SMG8, SMS, SNAP29, SNRNP48, SNRPD3, SOCS3, SOWAHC, SOX2, SOX9, SP9, SPECC1L, SPIC, SPINT1, SPRR1B, SPTSSA, SRI, SRRM2,
ST3GAL1, STAG2, SUMO2, SVBP, TADA2A, TAF1D, TAF4, TAF5L, TAF6L, TBX1, TCERG1, TEKT2, TEPSIN, TLCD1, TM2D2, TM2D3, TMEM235, TNS3, TOR1AIP2, TP53I3, TRIM45, TRIM9, TRIP12, TRMT61B, TUBA1A,
TUBG2, TWF1, TYRO3, UBAP2L, UBC, UBE2O, UBE2S, UBE2V1, UNC50, UQCR11, UQCRQ, USP18, VCL, VOPP1, VPS4A, VPS53, VPS54, VTI1B, WDR26, WDR36, WDR70, WDR73, WWTR1, YPEL1, YWHAG,
YWHAZ, ZBTB12, ZC3H13, ZFC3H1, ZFP36L2, ZFP69, ZFX, ZMYND8, ZNF417, ZNF593, ZNF658, ZNF687, ZNRD2
